Phenotype: left-sided isomerism
Species: Mus musculus
Database: Mouse Genome Informatics, Mammalian Phenotype annotations of single-gene genotypes
Description: anomaly in the asymmetry of the visceral paired organs (e.g. lungs) such that organs on the left and right side have the morphology normally seen on the left side of the body; this may also be associated with the presence of multiple spleens
Identifier: MP:0000542
Parent terms: is a heterotaxia
Child terms with annotated genes: left pulmonary isomerism (42); left atrial isomerism (10)

Genes whose perturbation gives this phenotype (8):
- Lefty1 (left right determination factor 1): Lefty1<tm1Hmd>/Lefty1<tm1Hmd> PMID:9708731
- Lefty2 (left-right determination factor 2): Lefty2<tm2Hmd>/Lefty2<tm2Hmd> PMID:11703930
- Cep290 (centrosomal protein 290): Cep290<b2b1454Clo>/Cep290<b2b1454Clo>
- Dnah11 (dynein, axonemal, heavy chain 11): Dnah11<b2b1289Clo>/Dnah11<b2b1289Clo>
- Ccdc40 (coiled-coil domain containing 40): Ccdc40<lnks>/Ccdc40<lnks> PMID:21131974
- b2b2736Clo: b2b2736Clo/b2b2736Clo
- Invs (inversin): Invs<inv>/Invs<inv> PMID:9664638
- Cfc1 (cryptic, EGF-CFC family member 1): Cfc1<b2b2736.1Clo>/Cfc1<b2b2736.1Clo>

Further genes annotated to more specific terms (38):
Ap1b1, Atmin, b2b1146Clo, b2b1456Clo, b2b1519Clo, b2b2025Clo, b2b2059Clo, b2b2350Clo, b2b2966Clo, b2b386.1Clo, B9d2, Ccdc39, Cfap53, Cyp2c23, Dand5, Daw1, Dnaaf3, Dnah5, Dnai1, Drc1, Dynll1, gpg1, gpg4, H13, Hhip,
Ift140, Ift25, Lama5, lrm2, Mgrn1, Mks1, Mns1, Pcsk6, Pierce1, Pkd2, Rpgrip1l, Tbc1d32, Zic3
